# regulation of postsynapse assembly

Organism: Canis lupus familiaris
Source: Gene Ontology annotations
Aspect: biological process
Evidence codes: IBA biological aspect of ancestor; IEA electronic annotation

Any process that modulates the frequency, rate or extent of postsynapse assembly, the aggregation, arrangement and bonding together of a set of components to form a postsynapse.

Genes annotated directly (2):
- CPEB3 (cytoplasmic polyadenylation element binding protein 3): involved in, IBA
- ARHGAP33 (Rho GTPase activating protein 33): involved in, IBA

Genes annotated directly: involved in, IEA (17):
- ARHGEF15 (Rho guanine nucleotide exchange factor 15)
- DOCK10 (dedicator of cytokinesis 10)
- FAM107A (family with sequence similarity 107 member A)
- GNA13 (G protein subunit alpha 13)
- LRP4 (LDL receptor related protein 4)
- MAP1B (microtubule associated protein 1B)
- NAE1 (NEDD8 activating enzyme E1 subunit 1)
- NECTIN3 (nectin cell adhesion molecule 3)
- NEDD8 (NEDD8 ubiquitin like modifier)
- NEURL1 (neuralized E3 ubiquitin protein ligase 1)
- PPP1R9B (protein phosphatase 1 regulatory subunit 9B)
- RAC3 (Rac family small GTPase 3)
- RHOG (ras homolog family member G)
- RTN4 (reticulon 4)
- S1PR2 (sphingosine-1-phosphate receptor 2)
- SEMA4C (semaphorin 4C)
- UBE2M (ubiquitin conjugating enzyme E2 M)

Identifier: GO:0150052
Parent terms: is a regulation of synapse assembly; is a regulation of postsynapse organization
Regulates: regulates postsynapse assembly
